Regulon: HB32 binding targets (part 1 of 3)
Species: Arabidopsis thaliana
Database: Plant Cistrome DAP-seq (O'Malley et al. 2016)
Family: ZFHD
Product: homeobox protein 32
GEO sample: GSM1925746
Assay: DAP-seq on native, methylated leaf genomic DNA
Peaks: 21104
Target rule: peak summit from 1,000 bp upstream to 200 bp downstream of the gene start

Genes with a peak near their start (7556):
3xHMG-box1, 4CL1, 4CL3, 4CL5, 4CL8, 5PTase12, 5PTASE13, A/N-InvD, AAE3, AAH, AAK6, AAP2, AAP3, AAP4, AAP5, AAP6, AAP7, AAP8, AAPT1, AAPT2, AAT1, ABC4, ABCA2, ABCA5, ABCA6,
ABCB1, ABCB18, ABCB2, ABCB21, ABCB23, ABCB29, ABCB4, ABCB7, ABCB9, ABCC1, ABCC2, ABCC4, ABCC5, ABCD1, ABCF4, ABCG10, ABCG13, ABCG15, ABCG16, ABCG2, ABCG20, ABCG21, ABCG23, ABCG24, ABCG25,
ABCG3, ABCG30, ABCG31, ABCG32, ABCG33, ABCG34, ABCG39, ABCG4, ABCG9, ABCI12, ABCI21, ABF2, ABF3, ABI1, ABI2, ABIL1, ABIL3, ABS2, ACA.l, ACA1, ACA10, ACA11, ACA2, ACA4, ACA7,
ACA8, ACAT2, ACBP5, ACHT2, ACHT4, ACHT5, ACI1, ACL, ACL5, ACLA-1, ACO1, ACO2, ACP2, ACP3, ACP4, ACR4, ACR9, ACS, ACS2, ACS4, ACS5, ACS6, ACS8, ACS9, ACT1,
ACT12, ACT2, ACT4, ACT8, ACT9, ACX1, ACX3, ACX4, ADA2B, ADF1, ADF2, ADF3, ADG1, ADH1, ADPG1, ADR1-L3, ADS4, ADT5, AFB2, AFB3, AFB4, AFH14, AFO, AFP3, AG,
AGAL1, AGAL2, AGD13, AGD4, AGD5, AGD8, AGF2, AGK2, AGL103, AGL14, AGL16, AGL17, AGL19, AGL23, AGL31, AGL33, AGL41, AGL44, AGL54, AGL56, AGL61, AGL62, AGL72, AGL80, AGL87,
AGL90, AGL91, AGL92, AGL95, AGL96, AGL99, AGO1, AGO5, AGO7, AGO9, AGP1, AGP14, AGP17, AGP18, AGP2, AGP20, AGP4, AGP41, AGP7, AGP9, AGT, AHL1, AHL19, AHP4, AIB,
AIG2L, AIL5, AILP1, AIM1, AIR12, AIRP2, AK3, AKR4C11, AKR4C8, AL3, ALA1, ALA2, AlaAT1, ALATS, ALB1, ALDH2B7, ALDH2C4, ALDH3F1, ALE1, ALF5, ALG10, ALL1, ALPHA DOX2, ALPHA-SNAP2, ALS3,
AMP1, AMR1, AMS, AMT1;1, AMT1;2, AMT1;3, AN3, ANAC026, ANAC087, ANN6, ANNAT1, ANT1, AO, AOC1, AOC3, AOX1A, AOX1D, APC10, APG9, APK1A, APL3, APM1, APO4, APRL5, APRL6,
APRR2, APRR4, APRR6, APS1, APS4, APT1, APT3, AQI, ARA4, ARAB-1, ARABIDILLO-1, ARABIDILLO-2, ARAC1, ARF1, ARF11, ARF17, ARF19, ARF22, ARF6, ARF9, ARFB1B, ARFC1, ARG1, ARGOS, ARI14,
ARI16, ARI9, ARK3, ARL, ARL1, ARL2, ARO1, ARO3, ARP7, ARR11, ARR9, ASE1, ASG1, ASG2, ASG3, ASHH3, ASHH4, ASL1, ASL15, ASML2, ASN1, ASN2, ASP3, ASP4, ASP5,
ASPG1, AST56, AST91, ASY2, AT-HSFA5, AT-HSFB2B, AT-P4H-1, At17.1, AT1G01073, AT1G01170, AT1G01180, AT1G01310, AT1G01490, AT1G01500, AT1G01630, AT1G01800, AT1G01830, AT1G01840, AT1G01980, AT1G01990, AT1G02030, AT1G02070, AT1G02074, AT1G02320, AT1G02350,
AT1G02391, AT1G02405, AT1G02410, AT1G02475, AT1G02490, AT1G02660, AT1G02670, AT1G02700, AT1G02710, AT1G02770, AT1G02810, AT1G02870, AT1G02890, AT1G02952, AT1G02960, AT1G02990, AT1G03020, AT1G03030, AT1G03070, AT1G03100, AT1G03103, AT1G03180, AT1G03220, AT1G03250, AT1G03365,
AT1G03502, AT1G03506, AT1G03560, AT1G03570, AT1G03590, AT1G03610, AT1G03640, AT1G03730, AT1G03810, AT1G03820, AT1G03890, AT1G03960, AT1G04140, AT1G04171, AT1G04320, AT1G04330, AT1G04390, AT1G04490, AT1G04650, AT1G04680, AT1G04684, AT1G04778, AT1G04780, AT1G04830, AT1G04880,
AT1G05120, AT1G05140, AT1G05170, AT1G05250, AT1G05280, AT1G05291, AT1G05310, AT1G05320, AT1G05550, AT1G05562, AT1G05575, AT1G05770, AT1G05780, AT1G05805, AT1G06070, AT1G06090, AT1G06120, AT1G06148, AT1G06149, AT1G06440, AT1G06450, AT1G06550, AT1G06640, AT1G06760, AT1G06860,
AT1G06890, AT1G06980, AT1G06990, AT1G07135, AT1G07270, AT1G07485, AT1G07580, AT1G07590, AT1G07750, AT1G07940, AT1G08210, AT1G08230, AT1G08580, AT1G08610, AT1G08670, AT1G08900, AT1G08910, AT1G08940, AT1G09010, AT1G09060, AT1G09160, AT1G09230, AT1G09250, AT1G09390, AT1G09440,
AT1G09520, AT1G09575, AT1G09645, AT1G09710, AT1G09794, AT1G09880, AT1G10000, AT1G10020, AT1G10090, AT1G10380, AT1G10440, AT1G10490, AT1G10530, AT1G10586, AT1G10640, AT1G10682, AT1G10720, AT1G10730, AT1G10740, AT1G10780, AT1G10790, AT1G10865, AT1G10900, AT1G11070, AT1G11112,
AT1G11125, AT1G11160, AT1G11210, AT1G11360, AT1G11362, AT1G11370, AT1G11380, AT1G11540, AT1G11550, AT1G11560, AT1G11572, AT1G11620, AT1G11690, AT1G11765, AT1G11770, AT1G11920, AT1G11925, AT1G12000, AT1G12015, AT1G12030, AT1G12064, AT1G12100, AT1G12190, AT1G12330, AT1G12390,
AT1G12411, AT1G12500, AT1G12540, AT1G12590, AT1G12600, AT1G12660, AT1G12663, AT1G12665, AT1G12672, AT1G12938, AT1G12960, AT1G12990, AT1G13130, AT1G13190, AT1G13195, AT1G13360, AT1G13448, AT1G13607, AT1G13610, AT1G13670, AT1G13680, AT1G13780, AT1G13810, AT1G13930, AT1G13940,
AT1G14010, AT1G14020, AT1G14048, AT1G14060, AT1G14070, AT1G14170, AT1G14190, AT1G14210, AT1G14260, AT1G14330, AT1G14390, AT1G14455, AT1G14460, AT1G14470, AT1G14550, AT1G14560, AT1G14630, AT1G14640, AT1G14686, AT1G14930, AT1G14960, AT1G14990, AT1G15350, AT1G15370, AT1G15385,
AT1G15490, AT1G15530, AT1G15540, AT1G15590, AT1G15620, AT1G15630, AT1G15640, AT1G15772, AT1G15840, AT1G15940, AT1G16020, AT1G16310, AT1G16360, AT1G16500, AT1G16510, AT1G16515, AT1G16520, AT1G16670, AT1G16840, AT1G16850, AT1G16858, AT1G16860, AT1G16905, AT1G16950, AT1G17010,
AT1G17080, AT1G17147, AT1G17150, AT1G17200, AT1G17270, AT1G17350, AT1G17360, AT1G17400, AT1G17410, AT1G17744, AT1G17780, AT1G17940, AT1G17960, AT1G17970, AT1G18130, AT1G18160, AT1G18170, AT1G18210, AT1G18290, AT1G18340, AT1G18470, AT1G18700, AT1G18720, AT1G18740, AT1G18780,
AT1G18810, AT1G18820, AT1G18850, AT1G18871, AT1G19000, AT1G19025, AT1G19060, AT1G19070, AT1G19086, AT1G19110, AT1G19190, AT1G19200, AT1G19320, AT1G19430, AT1G19450, AT1G19460, AT1G19470, AT1G19490, AT1G19600, AT1G19660, AT1G19710, AT1G19835, AT1G19840, AT1G20070, AT1G20170,
AT1G20180, AT1G20240, AT1G20250, AT1G20300, AT1G20360, AT1G20370, AT1G20430, AT1G20490, AT1G20520, AT1G20530, AT1G20690, AT1G20735, AT1G20795, AT1G20880, AT1G20920, AT1G20940, AT1G20967, AT1G20970, AT1G21000, AT1G21010, AT1G21060, AT1G21070, AT1G21090, AT1G21326, AT1G21350,
AT1G21370, AT1G21395, AT1G21440, AT1G21530, AT1G21540, AT1G21590, AT1G21660, AT1G21680, AT1G21722, AT1G21730, AT1G21835, AT1G21864, AT1G21866, AT1G22065, AT1G22100, AT1G22160, AT1G22180, AT1G22190, AT1G22200, AT1G22230, AT1G22320, AT1G22330, AT1G22410, AT1G22420, AT1G22430,
AT1G22470, AT1G22520, AT1G22550, AT1G22570, AT1G22610, AT1G22630, AT1G22660, AT1G22767, AT1G22850, AT1G22860, AT1G22930, AT1G23037, AT1G23052, AT1G23130, AT1G23149, AT1G23150, AT1G23170, AT1G23201, AT1G23205, AT1G23240, AT1G23280, AT1G23350, AT1G23390, AT1G23440, AT1G23510,
AT1G23570, AT1G23700, AT1G23720, AT1G23910, AT1G24040, AT1G24110, AT1G24200, AT1G24210, AT1G24220, AT1G24250, AT1G24256, AT1G24300, AT1G24350, AT1G24430, AT1G24480, AT1G24485, AT1G24510, AT1G24577, AT1G24620, AT1G24650, AT1G25240, AT1G25300, AT1G25400, AT1G25500, AT1G26190,
AT1G26320, AT1G26370, AT1G26390, AT1G26400, AT1G26610, AT1G26620, AT1G26680, AT1G26690, AT1G26720, AT1G26771, AT1G26773, AT1G26790, AT1G26795, AT1G26796, AT1G26798, AT1G26799, AT1G26880, AT1G26890, AT1G26916, AT1G26920, AT1G26940, AT1G26970, AT1G27008, AT1G27020, AT1G27050,
AT1G27070, AT1G27090, AT1G27100, AT1G27110, AT1G27120, AT1G27210, AT1G27260, AT1G27350, AT1G27400, AT1G27470, AT1G27540, AT1G27580, AT1G27590, AT1G27690, AT1G27850, AT1G27930, AT1G28000, AT1G28007, AT1G28060, AT1G28080, AT1G28090, AT1G28135, AT1G28180, AT1G28190, AT1G28310,
AT1G28375, AT1G28580, AT1G28600, AT1G28700, AT1G28710, AT1G28740, AT1G28750, AT1G28815, AT1G29090, AT1G29100, AT1G29120, AT1G29160, AT1G29240, AT1G29310, AT1G29550, AT1G29620, AT1G29640, AT1G29870, AT1G30016, AT1G30020, AT1G30080, AT1G30090, AT1G30130, AT1G30170, AT1G30190,
AT1G30240, AT1G30250, AT1G30280, AT1G30320, AT1G30350, AT1G30630, AT1G30640, AT1G30670, AT1G30680, AT1G30690, AT1G30710, AT1G30730, AT1G30760, AT1G30795, AT1G30820, AT1G30830, AT1G30870, AT1G30930, AT1G30990, AT1G31040, AT1G31130, AT1G31240, AT1G31300, AT1G31335, AT1G31440,
AT1G31690, AT1G31875, AT1G31920, AT1G31940, AT1G32020, AT1G32030, AT1G32090, AT1G32190, AT1G32260, AT1G32280, AT1G32360, AT1G32530, AT1G32600, AT1G32670, AT1G32700, AT1G32720, AT1G32780, AT1G32910, AT1G32970, AT1G32975, AT1G32980, AT1G33055, AT1G33070, AT1G33090, AT1G33100,
AT1G33260, AT1G33420, AT1G33470, AT1G33710, AT1G33770, AT1G33790, AT1G33850, AT1G33870, AT1G34046, AT1G34050, AT1G34095, AT1G34200, AT1G34220, AT1G34270, AT1G34280, AT1G34300, AT1G34315, AT1G34320, AT1G34380, AT1G34392, AT1G34490, AT1G34640, AT1G35170, AT1G35183, AT1G35190,
AT1G35210, AT1G35220, AT1G35250, AT1G35365, AT1G35430, AT1G35510, AT1G35537, AT1G35610, AT1G35780, AT1G35890, AT1G36060, AT1G36150, AT1G36310, AT1G36320, AT1G36380, AT1G36390, AT1G36510, AT1G36622, AT1G36970, AT1G42120, AT1G42430, AT1G42480, AT1G42525, AT1G43000, AT1G43005,
AT1G43010, AT1G43040, AT1G43610, AT1G43630, AT1G43667, AT1G43765, AT1G43770, AT1G43900, AT1G43910, AT1G43980, AT1G44010, AT1G44130, AT1G44542, AT1G44810, AT1G44820, AT1G44960, AT1G45010, AT1G45230, AT1G45332, AT1G45403, AT1G45545, AT1G47317, AT1G47340, AT1G47380, AT1G47410,
AT1G47480, AT1G47485, AT1G47640, AT1G47670, AT1G47680, AT1G47730, AT1G47740, AT1G47765, AT1G47780, AT1G47813, AT1G47830, AT1G47885, AT1G47970, AT1G48040, AT1G48100, AT1G48190, AT1G48195, AT1G48230, AT1G48490, AT1G48530, AT1G48540, AT1G48598, AT1G48660, AT1G48740, AT1G48950,
AT1G48953, AT1G48960, AT1G49010, AT1G49020, AT1G49030, AT1G49032, AT1G49050, AT1G49100, AT1G49110, AT1G49200, AT1G49245, AT1G49290, AT1G49330, AT1G49460, AT1G49470, AT1G49475, AT1G49500, AT1G49520, AT1G49570, AT1G49730, AT1G49800, AT1G49870, AT1G49960, AT1G50050, AT1G50060,
AT1G50100, AT1G50120, AT1G50140, AT1G50603, AT1G50630, AT1G50660, AT1G50830, AT1G50954, AT1G50970, AT1G51030, AT1G51035, AT1G51040, AT1G51130, AT1G51230, AT1G51320, AT1G51330, AT1G51355, AT1G51720, AT1G51790, AT1G51830, AT1G51840, AT1G51850, AT1G51900, AT1G51910, AT1G52070,
AT1G52110, AT1G52130, AT1G52140, AT1G52190, AT1G52191, AT1G52320, AT1G52325, AT1G52330, AT1G52460, AT1G52670, AT1G52680, AT1G52750, AT1G52855, AT1G52857, AT1G52860, AT1G52870, AT1G52910, AT1G53050, AT1G53060, AT1G53070, AT1G53080, AT1G53163, AT1G53180, AT1G53200, AT1G53210,
AT1G53265, AT1G53282, AT1G53285, AT1G53290, AT1G53345, AT1G53380, AT1G53400, AT1G53430, AT1G53460, AT1G53541, AT1G53610, AT1G53620, AT1G53635, AT1G53640, AT1G54120, AT1G54200, AT1G54400, AT1G54700, AT1G54720, AT1G54820, AT1G54870, AT1G54880, AT1G54890, AT1G54920, AT1G54950,
AT1G55160, AT1G55220, AT1G55230, AT1G55240, AT1G55260, AT1G55270, AT1G55360, AT1G55525, AT1G55615, AT1G55690, AT1G55700, AT1G55770, AT1G55805, AT1G56050, AT1G56145, AT1G56210, AT1G56220, AT1G56230, AT1G56233, AT1G56242, AT1G56270, AT1G56380, AT1G56420, AT1G56460, AT1G56530,
AT1G56553, AT1G56660, AT1G56680, AT1G56700, AT1G56720, AT1G56730, AT1G57565, AT1G57600, AT1G57660, AT1G57700, AT1G57720, AT1G57777, AT1G57780, AT1G57790, AT1G57830, AT1G57850, AT1G58110, AT1G58120, AT1G58122, AT1G58265, AT1G58280, AT1G58400, AT1G58420, AT1G58602, AT1G59535,
AT1G59550, AT1G59675, AT1G59722, AT1G59833, AT1G59835, AT1G59865, AT1G59880, AT1G59885, AT1G59960, AT1G59970, AT1G60060, AT1G60080, AT1G60110, AT1G60130, AT1G60360, AT1G60370, AT1G60380, AT1G60410, AT1G60525, AT1G60545, AT1G60590, AT1G60760, AT1G60783, AT1G60820, AT1G61060,
AT1G61065, AT1G61080, AT1G61095, AT1G61100, AT1G61180, AT1G61260, AT1G61280, AT1G61300, AT1G61330, AT1G61350, AT1G61353, AT1G61590, AT1G61610, AT1G61640, AT1G61670, AT1G61710, AT1G61750, AT1G61770, AT1G61795, AT1G61850, AT1G61900, AT1G61930, AT1G61960, AT1G62010, AT1G62030,
AT1G62050, AT1G62060, AT1G62190, AT1G62210, AT1G62220, AT1G62240, AT1G62270, AT1G62290, AT1G62305, AT1G62350, AT1G62370, AT1G62420, AT1G62421, AT1G62510, AT1G62520, AT1G62660, AT1G62690, AT1G62760, AT1G62780, AT1G62790, AT1G62863, AT1G62870, AT1G62880, AT1G62981, AT1G63010,
AT1G63055, AT1G63057, AT1G63105, AT1G63110, AT1G63140, AT1G63205, AT1G63206, AT1G63310, AT1G63410, AT1G63430, AT1G63480, AT1G63510, AT1G63520, AT1G63640, AT1G63750, AT1G63770, AT1G63840, AT1G63850, AT1G63860, AT1G63870, AT1G64020, AT1G64100, AT1G64107, AT1G64235, AT1G64355,
AT1G64380, AT1G64405, AT1G64420, AT1G64430, AT1G64470, AT1G64530, AT1G64583, AT1G64590, AT1G64610, AT1G64618, AT1G64680, AT1G64710, AT1G64800, AT1G64830, AT1G64840, AT1G64910, AT1G65000, AT1G65050, AT1G65110, AT1G65180, AT1G65200, AT1G65210, AT1G65510, AT1G65780, AT1G65830,
AT1G65845, AT1G65850, AT1G65870, AT1G65900, AT1G65920, AT1G65985, AT1G66110, AT1G66173, AT1G66180, AT1G66210, AT1G66220, AT1G66245, AT1G66260, AT1G66310, AT1G66420, AT1G66430, AT1G66440, AT1G66480, AT1G66510, AT1G66530, AT1G66690, AT1G66780, AT1G66800, AT1G66860, AT1G66880,
AT1G66900, AT1G67000, AT1G67035, AT1G67210, AT1G67300, AT1G67420, AT1G67460, AT1G67470, AT1G67510, AT1G67590, AT1G67600, AT1G67820, AT1G67855, AT1G68110, AT1G68180, AT1G68250, AT1G68390, AT1G68400, AT1G68410, AT1G68420, AT1G68490, AT1G68500, AT1G68570, AT1G68580, AT1G68670,
AT1G68730, AT1G68770, AT1G68810, AT1G68820, AT1G68850, AT1G68860, AT1G68930, AT1G68970, AT1G68980, AT1G69050, AT1G69060, AT1G69090, AT1G69100, AT1G69160, AT1G69170, AT1G69252, AT1G69450, AT1G69550, AT1G69570, AT1G69572, AT1G69630, AT1G69650, AT1G69710, AT1G69760, AT1G69800,
AT1G69825, AT1G69828, AT1G69910, AT1G69990, AT1G70020, AT1G70030, AT1G70080, AT1G70150, AT1G70200, AT1G70280, AT1G70390, AT1G70420, AT1G70570, AT1G70581, AT1G70640, AT1G70680, AT1G70720, AT1G70740, AT1G70750, AT1G70770, AT1G70780, AT1G70782, AT1G70790, AT1G70880, AT1G70944,
AT1G70960, AT1G70970, AT1G70985, AT1G70990, AT1G71020, AT1G71200, AT1G71360, AT1G71691, AT1G71810, AT1G71870, AT1G71970, AT1G71980, AT1G72190, AT1G72250, AT1G72290, AT1G72350, AT1G72430, AT1G72460, AT1G72510, AT1G72570, AT1G72580, AT1G72590, AT1G72700, AT1G72760, AT1G72790,
AT1G72852, AT1G72855, AT1G72880, AT1G73110, AT1G73120, AT1G73200, AT1G73210, AT1G73320, AT1G73325, AT1G73440, AT1G73460, AT1G73480, AT1G73580, AT1G73600, AT1G73610, AT1G73620, AT1G73630, AT1G74330, AT1G74360, AT1G74440, AT1G74490, AT1G74510, AT1G74530, AT1G74790, AT1G74820,
AT1G75000, AT1G75050, AT1G75150, AT1G75160, AT1G75295, AT1G75388, AT1G75550, AT1G75570, AT1G75580, AT1G75710, AT1G75730, AT1G75740, AT1G75760, AT1G75970, AT1G76010, AT1G76210, AT1G76230, AT1G76240, AT1G76380, AT1G76440, AT1G76450, AT1G76480, AT1G76520, AT1G76580, AT1G76590,
AT1G76600, AT1G76670, AT1G76705, AT1G76720, AT1G76830, AT1G76878, AT1G76920, AT1G76940, AT1G76980, AT1G77090, AT1G77093, AT1G77100, AT1G77145, AT1G77150, AT1G77160, AT1G77260, AT1G77270, AT1G77520, AT1G77525, AT1G77530, AT1G77580, AT1G77610, AT1G77640, AT1G77660, AT1G77680,
AT1G77682, AT1G77765, AT1G77770, AT1G77790, AT1G77800, AT1G77855, AT1G77885, AT1G77940, AT1G78030, AT1G78140, AT1G78150, AT1G78210, AT1G78230, AT1G78260, AT1G78310, AT1G78420, AT1G78470, AT1G78480, AT1G78500, AT1G78720, AT1G78830, AT1G79150, AT1G79160, AT1G79420, AT1G79470,
AT1G79520, AT1G79529, AT1G79630, AT1G79770, AT1G79970, AT1G80120, AT1G80130, AT1G80133, AT1G80180, AT1G80280, AT1G80325, AT1G80400, AT1G80440, AT1G80450, AT1G80470, AT1G80555, AT1G80580, AT1G80850, AT1G80870, AT1G80880, AT1G80950, AT1G80960, AT1G80970, AT2G01023, AT2G01260,
AT2G01480, AT2G01560, AT2G01600, AT2G01667, AT2G01680, AT2G01690, AT2G01710, AT2G01800, AT2G01818, AT2G01820, AT2G01870, AT2G01900, AT2G01970, AT2G02170, AT2G02490, AT2G02590, AT2G02600, AT2G02620, AT2G02700, AT2G02730, AT2G02780, AT2G02960, AT2G03010, AT2G03180, AT2G03250,
AT2G03260, AT2G03270, AT2G03320, AT2G03350, AT2G03370, AT2G03380, AT2G03430, AT2G03500, AT2G03667, AT2G03780, AT2G03913, AT2G04045, AT2G04115, AT2G04170, AT2G04190, AT2G04280, AT2G04360, AT2G04395, AT2G04400, AT2G04480, AT2G04675, AT2G04680, AT2G04690, AT2G04700, AT2G04910,
AT2G04920, AT2G05120, AT2G05220, AT2G05310, AT2G05320, AT2G05410, AT2G05500, AT2G05510, AT2G05590, AT2G05765, AT2G05786, AT2G05790, AT2G05910, AT2G05914, AT2G05970, AT2G06090, AT2G06095, AT2G07120, AT2G07310, AT2G10020, AT2G10537, AT2G10931, AT2G11200, AT2G11271, AT2G12190,
AT2G12875, AT2G13126, AT2G13363, AT2G13542, AT2G13665, AT2G14070, AT2G14110, AT2G14160, AT2G14290, AT2G14520, AT2G14690, AT2G14692, AT2G14710, AT2G14835, AT2G14846, AT2G14900, AT2G14910, AT2G15000, AT2G15020, AT2G15025, AT2G15170, AT2G15220, AT2G15292, AT2G15320, AT2G15340,
AT2G15440, AT2G15555, AT2G15560, AT2G15580, AT2G15610, AT2G15640, AT2G15730, AT2G15770, AT2G15830, AT2G16005, AT2G16190, AT2G16200, AT2G16225, AT2G16300, AT2G16340, AT2G16385, AT2G16460, AT2G16490, AT2G16530, AT2G16575, AT2G16630, AT2G16660, AT2G16860, AT2G16880, AT2G16881,
AT2G16890, AT2G16990, AT2G17010, AT2G17070, AT2G17110, AT2G17140, AT2G17150, AT2G17160, AT2G17240, AT2G17410, AT2G17680, AT2G17760, AT2G17787, AT2G17830, AT2G17850, AT2G17880, AT2G18010, AT2G18070, AT2G18110, AT2G18196, AT2G18210, AT2G18220, AT2G18240, AT2G18490, AT2G18560,
AT2G18590, AT2G18670, AT2G18720, AT2G18850, AT2G18876, AT2G18890, AT2G18940, AT2G18970, AT2G18980, AT2G19010, AT2G19050, AT2G19080, AT2G19090, AT2G19120, AT2G19130, AT2G19146, AT2G19150, AT2G19160, AT2G19220, AT2G19290, AT2G19360, AT2G19390, AT2G19400, AT2G19410, AT2G19440,
AT2G19460, AT2G19780, AT2G19790, AT2G19880, AT2G19910, AT2G20050, AT2G20070, AT2G20100, AT2G20210, AT2G20230, AT2G20280, AT2G20320, AT2G20350, AT2G20390, AT2G20400, AT2G20420, AT2G20465, AT2G20605, AT2G20619, AT2G21110, AT2G21130, AT2G21180, AT2G21187, AT2G21235, AT2G21465,
AT2G21500, AT2G21520, AT2G21560, AT2G21655, AT2G21725, AT2G21930, AT2G22060, AT2G22070, AT2G22122, AT2G22180, AT2G22420, AT2G22440, AT2G22460, AT2G22530, AT2G22620, AT2G22750, AT2G22760, AT2G22790, AT2G22802, AT2G22821, AT2G22880, AT2G22890, AT2G22900, AT2G22905, AT2G22955,
AT2G23020, AT2G23090, AT2G23093, AT2G23100, AT2G23110, AT2G23118, AT2G23142, AT2G23171, AT2G23230, AT2G23300, AT2G23400, AT2G23450, AT2G23672, AT2G23690, AT2G23780, AT2G23790, AT2G23820, AT2G23840, AT2G23910, AT2G23920, AT2G24040, AT2G24205, AT2G24240, AT2G24285, AT2G24290,
AT2G24360, AT2G24530, AT2G24550, AT2G24560, AT2G24580, AT2G24600, AT2G24670, AT2G24690, AT2G24692, AT2G24696, AT2G24700, AT2G24830, AT2G24834, AT2G24860, AT2G24870, AT2G24880, AT2G24960, AT2G25150, AT2G25190, AT2G25200, AT2G25270, AT2G25280, AT2G25305, AT2G25310, AT2G25370,
AT2G25460, AT2G25482, AT2G25510, AT2G25520, AT2G25570, AT2G25697, AT2G25730, AT2G25780, AT2G25790, AT2G25910, AT2G25950, AT2G25970, AT2G26030, AT2G26100, AT2G26110, AT2G26120, AT2G26200, AT2G26240, AT2G26267, AT2G26370, AT2G26470, AT2G26520, AT2G26680, AT2G26730, AT2G26800,
AT2G26810, AT2G26860, AT2G26940, AT2G26970, AT2G27080, AT2G27130, AT2G27180, AT2G27200, AT2G27229, AT2G27260, AT2G27315, AT2G27320, AT2G27360, AT2G27389, AT2G27390, AT2G27420, AT2G27430, AT2G27500, AT2G27560, AT2G27570, AT2G27650, AT2G27830, AT2G27850, AT2G27950, AT2G28080,
AT2G28140, AT2G28220, AT2G28315, AT2G28400, AT2G28401, AT2G28507, AT2G28580, AT2G28625, AT2G28660, AT2G28671, AT2G28680, AT2G28690, AT2G28725, AT2G28730, AT2G28780, AT2G28870, AT2G28920, AT2G28970, AT2G29060, AT2G29150, AT2G29340, AT2G29500, AT2G29510, AT2G29605, AT2G29620,
AT2G29654, AT2G29660, AT2G29790, AT2G29810, AT2G29870, AT2G29930, AT2G29970, AT2G29995, AT2G30000, AT2G30050, AT2G30090, AT2G30120, AT2G30230, AT2G30362, AT2G30600, AT2G30615, AT2G30620, AT2G30670, AT2G30690, AT2G30720, AT2G30730, AT2G30760, AT2G30810, AT2G30820, AT2G30940,
AT2G30985, AT2G31005, AT2G31010, AT2G31090, AT2G31220, AT2G31345, AT2G31730, AT2G31740, AT2G31940, AT2G32000, AT2G32020, AT2G32150, AT2G32190, AT2G32210, AT2G32220, AT2G32240, AT2G32275, AT2G32280, AT2G32350, AT2G32360, AT2G32415, AT2G32430, AT2G32450, AT2G32487, AT2G32500,
AT2G32730, AT2G32750, AT2G32760, AT2G32788, AT2G32870, AT2G32970, AT2G33160, AT2G33175, AT2G33180, AT2G33190, AT2G33320, AT2G33490, AT2G33550, AT2G33710, AT2G33760, AT2G33780, AT2G33830, AT2G33850, AT2G34050, AT2G34060, AT2G34110, AT2G34160, AT2G34300, AT2G34315, AT2G34320,
AT2G34340, AT2G34585, AT2G34610, AT2G34655, AT2G34700, AT2G34820, AT2G34910, AT2G34930, AT2G35070, AT2G35155, AT2G35280, AT2G35310, AT2G35382, AT2G35384, AT2G35450, AT2G35460, AT2G35470, AT2G35480, AT2G35585, AT2G35730, AT2G35810, AT2G35820, AT2G35850, AT2G35859, AT2G35910,
AT2G35920, AT2G36026, AT2G36030, AT2G36090, AT2G36180, AT2G36210, AT2G36220, AT2G36255, AT2G36260, AT2G36290, AT2G36295, AT2G36410, AT2G36430, AT2G36440, AT2G36500, AT2G36540, AT2G36550, AT2G36560, AT2G36570, AT2G36700, AT2G36780, AT2G36792, AT2G36860, AT2G36885, AT2G36895,
AT2G36950, AT2G37200, AT2G37220, AT2G37440, AT2G37580, AT2G37610, AT2G37700, AT2G37810, AT2G37820, AT2G37840, AT2G37990, AT2G38070, AT2G38090, AT2G38180, AT2G38250, AT2G38330, AT2G38390, AT2G38410, AT2G38420, AT2G38500, AT2G38510, AT2G38544, AT2G38630, AT2G38710, AT2G38780,
AT2G38790, AT2G38823, AT2G38870, AT2G39000, AT2G39020, AT2G39040, AT2G39170, AT2G39320, AT2G39360, AT2G39390, AT2G39400, AT2G39490, AT2G39500, AT2G39518, AT2G39530, AT2G39540, AT2G39630, AT2G39640, AT2G39650, AT2G39790, AT2G39851, AT2G39855, AT2G39975, AT2G39980, AT2G40004,
AT2G40008, AT2G40110, AT2G40120, AT2G40200, AT2G40233, AT2G40316, AT2G40360, AT2G40390, AT2G40500, AT2G40530, AT2G40560, AT2G40570, AT2G40580, AT2G40620, AT2G40630, AT2G40650, AT2G40720, AT2G40745, AT2G40760, AT2G40820, AT2G40995, AT2G41050, AT2G41060, AT2G41120, AT2G41130,
AT2G41160, AT2G41178, AT2G41231, AT2G41233, AT2G41312, AT2G41380, AT2G41390, AT2G41475, AT2G41480, AT2G41550, AT2G41640, AT2G41670, AT2G41710, AT2G41770, AT2G41780, AT2G41810, AT2G41820, AT2G41830, AT2G42005, AT2G42030, AT2G42040, AT2G42060, AT2G42080, AT2G42110, AT2G42140,
AT2G42330, AT2G42350, AT2G42420, AT2G42425, AT2G42460, AT2G42760, AT2G42770, AT2G42780, AT2G42885, AT2G42955, AT2G42990, AT2G43018, AT2G43120, AT2G43140, AT2G43150, AT2G43240, AT2G43250, AT2G43260, AT2G43320, AT2G43340, AT2G43371, AT2G43470, AT2G43480, AT2G43500, AT2G43540,
AT2G43560, AT2G43610, AT2G43660, AT2G43670, AT2G43740, AT2G43800, AT2G43860, AT2G43870, AT2G43871, AT2G43880, AT2G43890, AT2G44010, AT2G44090, AT2G44140, AT2G44210, AT2G44230, AT2G44250, AT2G44280, AT2G44370, AT2G44390, AT2G44400, AT2G44500, AT2G44581, AT2G44600, AT2G44670,
AT2G44710, AT2G44820, AT2G44860, AT2G44870, AT2G44925, AT2G45610, AT2G45750, AT2G45840, AT2G45910, AT2G46040, AT2G46050, AT2G46170, AT2G46250, AT2G46420, AT2G46493, AT2G46494, AT2G46535, AT2G46550, AT2G46620, AT2G46662, AT2G46787, AT2G46940, AT2G47050, AT2G47210, AT2G47280,
AT2G47370, AT2G47380, AT2G47440, AT2G47480, AT2G47485, AT2G47500, AT2G47530, AT2G47550, AT2G47660, AT2G47790, AT3G01060, AT3G01085, AT3G01230, AT3G01240, AT3G01250, AT3G01260, AT3G01300, AT3G01329, AT3G01350, AT3G01450, AT3G01472, AT3G01513, AT3G01690, AT3G01705, AT3G01880,
AT3G01890, AT3G01930, AT3G01940, AT3G01950, AT3G01960, AT3G02030, AT3G02220, AT3G02250, AT3G02290, AT3G02510, AT3G02610, AT3G02740, AT3G02750, AT3G02810, AT3G02820, AT3G02840, AT3G02930, AT3G02960, AT3G03000, AT3G03040, AT3G03080, AT3G03100, AT3G03230, AT3G03272, AT3G03280,
AT3G03370, AT3G03550, AT3G03580, AT3G03680, AT3G03700, AT3G03730, AT3G03773, AT3G03776, AT3G03828, AT3G03880, AT3G03940, AT3G03990, AT3G04170, AT3G04190, AT3G04210, AT3G04270, AT3G04390, AT3G04440, AT3G04470, AT3G04560, AT3G04640, AT3G04650, AT3G04732, AT3G04760, AT3G04840,
AT3G04850, AT3G04854, AT3G04930, AT3G05000, AT3G05110, AT3G05150, AT3G05165, AT3G05170, AT3G05220, AT3G05300, AT3G05410, AT3G05470, AT3G05500, AT3G05600, AT3G05602, AT3G05685, AT3G05727, AT3G05741, AT3G05746, AT3G05770, AT3G05830, AT3G05858, AT3G05935, AT3G05936, AT3G05937,
AT3G05975, AT3G05990, AT3G06000, AT3G06125, AT3G06130, AT3G06180, AT3G06200, AT3G06210, AT3G06330, AT3G06340, AT3G06750, AT3G06760, AT3G06770, AT3G06778, AT3G06840, AT3G06990, AT3G07000, AT3G07010, AT3G07070, AT3G07195, AT3G07270, AT3G07350, AT3G07380, AT3G07400, AT3G07500,
AT3G07660, AT3G07670, AT3G07730, AT3G07760, AT3G07790, AT3G07810, AT3G07820, AT3G07830, AT3G07840, AT3G07850, AT3G07910, AT3G07950, AT3G08030, AT3G08505, AT3G08762, AT3G08820, AT3G09000, AT3G09250, AT3G09320, AT3G09680, AT3G09735, AT3G09830, AT3G09950, AT3G09960, AT3G09975,
AT3G10195, AT3G10200, AT3G10290, AT3G10300, AT3G10310, AT3G10330, AT3G10580, AT3G10595, AT3G10815, AT3G10820, AT3G10900, AT3G10910, AT3G10912, AT3G10980, AT3G11100, AT3G11120, AT3G11150, AT3G11300, AT3G11320, AT3G11370, AT3G11380, AT3G11385, AT3G11395, AT3G11405, AT3G11415
